oxt
Homo sapiens, Harmonizome dataset GeneRIF Biological Term Annotations

oxytocin/neurophysin I prepropeptide. This gene encodes a precursor protein that is processed to produce oxytocin and neurophysin I. Oxytocin is a posterior pituitary hormone which is synthesized as an inactive precursor in the hypothalamus along with its carrier protein neurophysin I. Together with neurophysin, it is packaged into neurosecretory vesicles and transported axonally to the nerve endings in the neurohypophysis, where it is either stored or secreted into the bloodstream. The precursor seems to be activated while it is being transported along the axon to the posterior pituitary. This hormone contracts smooth muscle during parturition and lactation. It is also involved in cognition, tolerance, adaptation and complex sexual and maternal behaviour, as well as in the regulation of water excretion and cardiovascular functions. [provided by RefSeq, Dec 2013] (NCBI Entrez Gene Database, 5020)

Set type: biological term
Association: gene-biological term associations from literature-supported statements describing functions of genes
Measurement: association by literature curation

Genes (8):
- ARNT2 (aryl hydrocarbon receptor nuclear translocator 2)
- AVP (arginine vasopressin)
- CD38 (CD38 molecule)
- GNAI2 (G protein subunit alpha i2)
- NFATC1 (nuclear factor of activated T cells 1)
- NR2C2AP (nuclear receptor 2C2 associated protein)
- OXT (oxytocin/neurophysin I prepropeptide)
- OXTR (oxytocin receptor)
